Organism: Homo sapiens
Source: GTRD 20.06
Method: at least one ChIP-seq meta-cluster of the factor in the promoter, -1000 to +100 bp from the transcription start site

Bound genes (18):
MT-ND1, ENSG00000258384, JPX, MTRFR, ENSG00000274430, MT-TT, MTCO3P12, ZNF615, FBXO21, AL355312.2, WDR72, IGHMBP2, ENSG00000276784, MT-TE, RCCD1, ENSG00000235082, MT-TP, MT-TL1

Factor: ZNF136 (zinc finger protein 136)
